GO term: negative regulation of fatty acid beta-oxidation
Species: Xenopus laevis
Database: Gene Ontology annotations
Description: Any process that stops, prevents, or reduces the frequency, rate or extent of fatty acid beta-oxidation.
Identifier: GO:0031999
Synonyms: down regulation of fatty acid beta-oxidation; down-regulation of fatty acid beta-oxidation; downregulation of fatty acid beta-oxidation
Parent terms: is a regulation of fatty acid beta-oxidation; is a negative regulation of fatty acid oxidation; is a negative regulation of lipid catabolic process
Regulates: negatively regulates fatty acid beta-oxidation
Aspect: biological process
Evidence codes: ISS sequence or structural similarity

Genes annotated directly (1):
- etfbkmt.S (electron transfer flavoprotein subunit beta lysine methyltransferase S homeolog): acts upstream of or within, ISS
